Organism: Homo sapiens
Source: Harmonizome
Disease- or phenotype-causing gene mutations for heritable human diseases or phenotypes curated from biomedical publications

spinocerebellar ataxia 31: BEAN1
dyserythropoietic anemia, congenital, type ib: CDIN1
colorectal cancer: TP53
  A large intestine cancer that is located_in the colon and/or located_in the rectum. (Human Disease Ontology, DOID_9256)
aortic aneurysm, familial abdominal, 4: AAA4
peroxisome biogenesis disorder 8a, (zellweger): PEX16
mandibuloacral dysplasia: LMNA
combined oxidative phosphorylation deficiency 11: RMND1
{leukemia, acute lymphoblastic, susceptibility to, 2}: ALL2
diamond-blackfan anemia 1: RPS19
brugada syndrome 6: KCNE3
knobloch syndrome, type 1: COL18A1
?testicular anomalies with or without congenital heart disease: GATA4
cardiomyopathy, dilated, 2b: GATAD1
aica-ribosiduria due to atic deficiency: ATIC
[interleukin-6 receptor, soluble, serum level of, qtl]: IL6R
epileptic encephalopathy, early infantile, 16: TBC1D24
{buruli ulcer, susceptibility to}: SLC11A1
glycogen storage disease ib: SLC37A4
cardiomyopathy, dilated 1b: CMD1B
t-cell acute lymphoblastic leukemia, somatic: BAX
desbuquois dysplasia 2: XYLT1
myopathy, distal 3: HNRNPA1
central core disease: RYR1
  OMIM mapping confirmed by DO. [SN]. (Human Disease Ontology, DOID_3529)
{colonic adenoma recurrence, reduced risk of}: ODC1
hypophosphatemic rickets, autosomal dominant: FGF23
[skin/hair/eye pigmentation 2, blond hair/fair skin]: MC1R
myopathy, x-linked, with postural muscle atrophy: FHL1
[ige levels qtl]: PHF11
thyroid carcinoma, follicular: MINPP1
{spina bifida, folate-sensitive, susceptibility to}: MTHFD1

Collection: OMIM Gene-Disease Associations
